resistance to chemicals (hydroxyurea)
Saccharomyces cerevisiae S288C, Saccharomyces Genome Database phenotype annotations

Parent terms: is a resistance to chemicals

Genes whose perturbation gives this phenotype (1):
- SMT3 (SUMO family protein SMT3): reduction of function, classical genetics PMID:23547032
